# nuclear pore nuclear basket

Organism: Bos taurus
Source: Gene Ontology annotations
Aspect: cellular component
Evidence codes: IEA electronic annotation; ISS sequence or structural similarity

A filamentous, cage-like assembly on the nuclear face of the nuclear pore complex (NPC). In S. cerevisiae, Mlp1p and Mlp2p are two major components of the NPC nuclear basket. In vertebrates, Tpr is a major component.

Genes annotated directly (4):
- ENY2 (ENY2 transcription and export complex 2 subunit): part of, ISS
- PCID2 (PCI domain containing 2): part of, IEA; ISS
- RANBP2 (RAN binding protein 2): part of, IEA; ISS
- CETN2 (centrin 2): part of, ISS; IEA

Genes annotated directly: part of, IEA (6):
- CETN3 (centrin 3)
- MAD1L1 (mitotic arrest deficient 1 like 1)
- MCM3AP (minichromosome maintenance complex component 3 associated protein)
- NUP153 (nucleoporin 153)
- NUP98 (nucleoporin 98 and 96 precursor)
- TPR (translocated promoter region, nuclear basket protein)

Identifier: GO:0044615
Parent terms: is a nuclear protein-containing complex; part of nuclear pore
